Organism: Homo sapiens
Source: Orphanet rare diseases and associated genes

Associated genes (2):
- PDE8B (phosphodiesterase 8B): disease-causing germline mutation(s), PMID:35992106
- PDE11A (phosphodiesterase 11A): disease-causing germline mutation(s), PMID:35992106

Disease: Isolated micronodular adrenocortical disease
A rare adrenocortical nodular disease characterized by bilateral, multiple micronodules (<1 cm), typically associated with endogenous Cushing syndrome, that occurs predominantly in children and young adults (females in majority). Pigmentation and inter-nodular adrenal cortical atrophy (histological findings present in primary pigmented nodular adrenocortical disease) are generally absent.
Identifier: ORPHA:647782
Parent terms: is a Rare adrenocortical nodular disease with Cushing syndrome as a major feature; is a Rare adrenocortical nodular disease
